# MED16

Organism: Homo sapiens
Source: Harmonizome dataset Pathway Commons Protein-Protein Interactions
Set type: interacting protein
Association: protein-protein associations from low-throughput or high-throughput protein-protein interaction data
Measurement: association by data aggregation

mediator complex subunit 16.  (NCBI Entrez Gene Database, 10025)

Genes (948):
CCT2, ATP2A2, SRSF5, PRPF31, PTBP3, EIF2S3, CDK11B, LYAR, TTI1, RAD18, STN1, MED30, RAB6A, MED29, SRSF2, BAZ1A, DNAJA2, SNRNP200, GNB3, RPF2, MED13L, MACF1, IPO8, RNF17, SCN1A,
PSMD11, XPO1, ACTB, FMR1, ABCF3, TRIM24, GTF3C2, DDX39A, RAB14, MED18, ANXA11, RPL18A, TRAFD1, CLASP1, VDR, PSMC1, ARFGEF1, CSTF3, RRBP1, MTA3, ACSL3, SIN3A, NUP210, DDX19A, PIK3R4,
QKI, CIP2A, DOCK8, SCFD1, UBN1, HM13, GOLGA2, TUBG1, YWHAG, USP39, ETV6, CLASP2, NDUFS2, TRRAP, NCAPD2, DLGAP4, USP10, SPRR1B, U2AF2, DNALI1, DSP, PGRMC1, NSF, BZW1, MED20,
FBXW7, STT3B, NSDHL, RPL23, ATP1B3, LPCAT1, RBBP5, NUP107, ACTR3, EPB41L3, GSN, PPP6C, UBE2S, HDAC1, TMOD3, SNRNP70, STK24, CHEK1, TARDBP, NOP58, BCAS2, EIF2D, TBP, NUF2, ANAPC1,
LONP1, RPL36AL, RBM43, MTREX, RAB4A, SNX2, INTS3, MAP2K7, ROCK2, MED17, RDH13, DNTTIP1, DDX47, TAF2, SRRM1, HDLBP, BRD7, RPS16, TANC2, CDK9, PSMD12, PARP1, PARVB, KANSL1, RPS9,
HEATR4, MTDH, EPB41L5, UMPS, VIM, P3H1, HP1BP3, EHD4, CAPRIN1, DDX20, RCOR1, MRPS5, MPP2, LRRC59, TUFM, PAK4, MYBBP1A, COPG1, NIPBL, MIDEAS, RBM10, LAD1, NUDC, BCLAF1, TMED9,
DDX52, RNPS1, HSPA8, RAB5B, ACTR1A, ATP2B4, TOR1AIP1, GOLGA3, MRPS15, HSP90B1, DEPDC7, WDR33, SUPT7L, ATG2A, RPS24, RPL7A, NOL8, AFF4, TTN, FAF2, SUGT1, CLPB, KRI1, PCBP2, PSMD1,
MED14, STAT3, SRSF4, ZCCHC10, SEC23A, ACSL4, ENAH, MED11, TLN2, RECQL5, ITPK1, AKAP8L, PCBP1, AKAP9, CHD9, EIF4A2, ACSL1, NOC4L, CHM, UBA5, MRPS22, RSL1D1, MYH9, RUVBL1, DDX39B,
BTAF1, PPARGC1A, THOC6, CERS1, RBM47, UBTF, DMAP1, HNRNPC, RBM39, TAF13, CBX4, GOLGA4, VAC14, SEC22B, MYO15B, TBC1D15, MED22, ERCC6L, GLUD1, TRAP1, FIP1L1, KIF2C, HR, EPPK1, DHRS7,
DDX17, GTF3C5, SHC1, SPTLC1, LMNA, ANAPC2, EMD, SREK1, CLCF1, SLC25A5, GAPDH, INTS1, SF3B1, THRA, U2AF1, GDPD1, PSMC4, ANLN, MED21, HSPA5, EXOSC10, AIFM1, ELL3, SLC3A2, ERC1,
DIAPH1, PGAM5, KIF4A, STAG2, PRKDC, FEN1, POLR2D, POLR2E, P4HB, RPL17, MON2, HECW2, RBM17, SF3A1, IPO7, DYNC1I2, LRRC1, SMARCC2, SMC4, NRIP1, PPP1CA, ATP5F1A, ANAPC7, H3C2, RBM25,
PRRC2C, UPF2, NCOR1, GTPBP1, RPAP2, EXOC4, CAPG, EEF1A2, RMDN3, PSMD2, KATNAL2, POLR2C, TOGARAM1, MED19, FUS, MED25, CPSF6, NDUFS3, CTTN, RBMXL2, RDH11, CHD8, TM9SF4, ORC3, ADNP,
PTBP2, CARD10, PTCD3, GSPT1, SUPT3H, PFKM, YLPM1, MYO3B, PSMC5, SRP72, SRPRB, MED9, NBPF8, PRPF19, ZNF638, YEATS4, PRP4K, ANKFY1, DYNC1LI1, TUBGCP4, STT3A, ERCC1, FDFT1, PUM1, CKAP5,
XPO5, B3GNT1, SACM1L, MRPL45, HNF4A, CNOT12, UBR5, PTGES2, TWF1, MSH2, TAF10, TUBGCP2, PPFIA1, LARP1, MRPS21, RPL3L, SPTAN1, SPEN, RPL29, HELLS, RPL36, CDK19, SLC25A3, PRPF3, CANX,
TAF7, NDC80, TRIM21, DDX5, NPM1, RFC2, RPL31, DDX3X, PRPF6, LMO7, RPL32, USO1, DDX41, RIF1, ELF2, HSPB1, RPS13, CCT3, RBBP4, RFC4, DCTN2, AHNAK, CGN, YWHAE, CCNT1,
GNL3, HCFC2, ARHGEF1, HEATR1, SFPQ, GIGYF1, NCOA3, RAB8A, SYNGAP1, YWHAB, MED15, U2SURP, SCAF8, CCT7, EAF2, MED6, PRDX3, UBE3C, ZC3HC1, PDLIM7, NUP155, SMC1A, STAB1, UBE2N, MRPS31,
SCRIB, BRD4, GTPBP4, TCP1, ZBTB9, RACK1, ESR2, CNOT3, RPS4X, NIBAN2, CAPZA1, CCT8, CHERP, EXOC2, CAD, HCFC1, BRD8, MRPS27, MAP7, MSH6, EIF3B, HSP90AA1, TAF15, TBCD, RPLP0,
SPAG5, XRN2, SMARCD1, EHD1, DDX6, CCT6A, ANXA7, PPT1, SETX, NRG1, PRDX4, AGPS, SF3A2, PELO, MTX1, PRCC, RFC5, VPS36, COPB2, RBM4, PICALM, MARK2, HAX1, ATAD3B, SUCLA2,
BUB1, DDX50, ECT2, PFKP, MYLK2, RPS3, CTNNB1, RTN4, PRKAR2A, FASN, CLPTM1, MED23, ATR, KNL1, CTDP1, EAF1, POLR2L, H1-2, ELL2, UBE2M, POLR2K, SCAMP3, NELFB, NUP205, SUMO1,
TCOF1, TUBB, BUB1B, HSD17B12, MED10, ETF1, HNRNPK, HIRA, HDAC2, ACIN1, TUBGCP3, POLD1, HLA-C, HSPA1B, SPTLC2, AZGP1, SEPTIN9, RBBP7, FAM120A, CDC27, ACTN3, KDM1A, FANCD2, OXSR1, NLRX1,
RANGAP1, BRD2, MED13, HSPA6, LRPPRC, PRPH, INTS8, CCT5, CCNB1, DRG1, RFC3, MED26, LMAN2, GTF3C4, UNC45A, MYC, TMEM161A, TUBB4B, BCAP31, DYNC1LI2, SCYL2, CLPX, RANBP2, PPP2R1A, ATAD3A,
MAP2K4, GCN1, NAT10, DDOST, EIF4A1, AUP1, TEX10, DOCK5, TAF5, OSBPL8, HSP90AB1, ACAD11, PIKFYVE, BAG2, RPS6KA4, HERC2, RAB5C, SNW1, TAF4, MYL6, PIP, SRSF3, SIPA1L2, TUBA1C, SF3B2,
GFAP, ERAL1, AURKB, POLR2I, EXOC5, MYO1C, PTOV1, ARCN1, POLR2J, SEH1L, TUBA4A, KIF11, VPS33B, SRSF7, MED28, POLR2G, CTNND1, HNRNPH1, HBS1L, HSPA9, CDKN2AIP, COPB1, RFX5, NONO, FHOD1,
PBRM1, YWHAZ, NOP56, DICER1, SEC61A1, HNRNPM, RPL13, MED12L, TADA2A, CCNT2, PRPF8, AFG3L2, ZC3H13, RBM45, TOMM70, MTA2, PSMD13, ACTL6A, POLR2H, SCO2, RAVER1, CDC5L, FAR1, YME1L1, COPS5,
KIF21A, SENP3, PPM1D, NOLC1, SLC7A5, CDK8, RPL23A, RAB7A, DHRS7B, CWC15, ZNF281, YWHAQ, MDN1, UPF1, ATP1A1, TAF11, LUC7L3, LMBR1, MELK, NSUN5, UCHL5, RPS4Y1, CNOT1, RPN1, PROSER2,
PNN, RAD50, SYMPK, ATP5PB, NCLN, EDC4, NBN, DDX21, RAB2A, RPS25, NUMA1, IPO9, NCBP1, DDX31, DNAJA1, LIMS1, GMPS, TRUB1, LRWD1, MAD1L1, TAF8, RPS27L, MRPS2, ELP1, SLC7A6,
FBL, SMARCE1, TUBA1B, MED8, EPHX1, SNAPC4, CDC23, SPTBN1, SMC3, TMLHE, ACTR2, PSMC2, LETM1, INTS6, DDX19B, MED4, RPS18, HSPA12A, HIP1R, KANSL3, LRRC40, CEBPE, ILF2, PELP1, IPO4,
SNRPA, KPNB1, SNX12, TRMT112, EPAS1, CNN1, CDC20, TMPO, HAUS7, ESR1, ARL8B, SMARCB1, POLR2F, ABCF1, PABPC3, RXRB, SSUH2, GNPAT, GPN3, AP1B1, EXOC7, AP2A1, SSR1, CLU, CPT1A,
GEMIN4, FTSJ3, RTCB, PKP3, BICD1, POLR2B, DPM1, SNRPA1, RALY, SMARCC1, MATR3, CCAR1, FLG, CCNC, CTNNA1, TAF5L, DDB1, LZTR1, WDR62, TFRC, HNRNPF, RPL13AP3, HSPA1L, GTF3C1, APOD,
GNAS, RUVBL2, CDC73, SMARCA5, SNRPD1, VPS33A, DYNC1H1, THRAP3, PYCR2, KPNA4, PSTPIP2, GNL2, GPAT4, POLR3D, PTPN1, MRPL44, GTF2I, SFI1, TMX1, RPL7, TPR, CDC16, RAD23B, TAF1, NIPSNAP1,
HACD3, MED12, KAT2A, DNAJB12, RPS11, EEF1A1, PTBP1, CSTF1, CUL1, DNM1L, SUPT16H, RBMX, ARPC2, DNM2, HTATSF1, EIF3G, PABPC5, TBL1XR1, RAI14, CPSF7, NACC1, ACTN1, KLHDC2, UBB, EIF4A3,
HSPD1, SEC24C, CPSF3, SMCHD1, SMTN, PSMC6, SMARCAD1, DIDO1, GULP1, POLR1C, EWSR1, HNRNPU, POLR2A, AFG2A, PLK1, SCCPDH, ATP5F1C, VAT1, SRSF1, SNRPE, SHROOM3, CLCC1, NFKB2, RACGAP1, RBM14,
PLEC, AFF1, KPNA2, ALDH3A2, TRIM28, SRP68, VPS51, NF1, TNFAIP2, SRP54, SNRNP40, PSMD3, TPX2, AKAP8, ARHGEF2, PSMC3, MED27, UBL4A, FERMT1, RPL22, CLINT1, EIF5B, DCD, MRE11, GEMIN6,
VCP, EIF4G2, RPL24, CYP51A1, PGRMC2, ESYT1, FAF1, SERBP1, ANAPC5, LAS1L, TAF6, NCAPH, EPS8L2, DTYMK, WRNIP1, THAP1, HLTF, TNPO1, PRKRA, RRP12, COPA, ELAVL1, ARGLU1, RPL14, RPS26,
MOGS, PES1, ZBTB7C, CMSS1, CHD1L, PARVA, ESYT2, FLNC, ARID1A, GOLGB1, TRMT1L, SF3A3, IPO5, FLNB, TIMM50, RAB11A, MED1, ORC2, WDR18, KHDRBS1, RBM7, HECTD1, HUWE1, RPS6KB2, ATP5F1B,
GATAD2A, SMC2, PCNT, RNF32-DT, PREPL, HNRNPA2B1, HDAC6, RNF130, SART1, CYB5R3, LENG9, RFX1, MED7, SND1, CCT4, EFTUD2, PPIG, PLRG1, ELL, DHCR7, MVP, MED31, BUB3, TLN1, TIAL1,
AHCTF1, EHMT1, CPSF2, IQGAP1, GPS2, APMAP, CNOT10, PHGDH, MRPS9, NOMO1, MAGEE2, ARFIP1, TAF3, FANCI, DIMT1, NUP93, UBC, EIF3I, PKN2, PABPC1L, COPG2, GSDME, DDX42, COMT, SNRPD3,
USP24, CSE1L, RPL3, NUDT21, SMN2, BID, SF3B3, RPS7, CWC27, ATP5PO, TAF4B, HADHA, RPS6, POLR3E, CCDC106, ARFGEF2, MED24, TRIP13, ASB2, TSG101, EIF2B4, HIC2, TAF9

Link: http://www.ncbi.nlm.nih.gov/gene/10025
